phospholipase D inhibitor activity (GO:0060961)
Homo sapiens, miEAA, GO Annotations indirect mature

microRNAs (4):
- hsa-miR-34b-3p
- hsa-miR-7-5p
- hsa-miR-153-3p
- hsa-miR-34c-5p
